Organism: Homo sapiens
Source: miEAA, miRPathDB GO Biological process mature

microRNAs (6):
hsa-miR-125a-5p, hsa-miR-128-1-5p, hsa-miR-184, hsa-miR-199a-3p, hsa-miR-206, hsa-miR-376c-3p

microRNA set: myotube cell development
